Organism: Homo sapiens
Source: Probes & Drugs

Targets (6):
- CCNB3 (cyclin B3): biochemical pActivity 5.0
- GSK3B (glycogen synthase kinase 3 beta): inhibitor; biochemical pActivity 6.41
- CDK1 (cyclin dependent kinase 1): biochemical pActivity 5.0
- CCNB1 (cyclin B1): biochemical pActivity 5.0
- GSK3A (glycogen synthase kinase 3 alpha): biochemical pActivity 6.41
- CCNB2 (cyclin B2): biochemical pActivity 5.0

Compound: GSK3β inhibitor II
